Organism: Bos taurus
Source: Gene Ontology annotations
Aspect: biological process
Evidence codes: IEA electronic annotation

Genes annotated directly (3):
- GREM1 (gremlin 1, DAN family BMP antagonist): involved in, IEA
- SALL1 (spalt like transcription factor 1): involved in, IEA
- SIX2 (SIX homeobox 2): involved in, IEA

Further genes annotated to more specific terms (1):
SMO

GO term: mesenchymal to epithelial transition involved in metanephros morphogenesis
A transition where a mesenchymal cell establishes apical/basolateral polarity,forms intercellular adhesive junctions, synthesizes basement membrane components and becomes an epithelial cell that will contribute to the shaping of the metanephros.
Identifier: GO:0003337
Parent terms: is a epithelial cell differentiation involved in kidney development; is a mesenchymal to epithelial transition; part of metanephric renal vesicle morphogenesis
Child terms with annotated genes: mesenchymal to epithelial transition involved in metanephric renal vesicle formation (1)
